congenital disorder of glycosylation Ij
Mus musculus, Alliance of Genome Resources disease annotations

A congenital disorder of glycosylation I that is characterized by hypotonia, intractable seizures, developmental delay, microcephaly and severe fetal hypokinesia and has material basis in homozygous or compound heterozygous mutation in the DPAGT1 gene, which encodes UDP-GlcNAc:dolichyl-phosphate N-acetylglucosamine phosphotransferase, on chromosome 11q23.

Identifier: DOID:0080562
Synonyms: CDG1J; CDG Ij; CDGIj; congenital disorder of glycosylation 1j; congenital disorder of glycosylation type 1J; congenital disorder of glycosylation, type IJ
Parent terms: is a congenital disorder of glycosylation type I; is a autosomal recessive disease
Evidence codes: IEA electronic annotation

Associated genes (1):
- Dpagt1 (dolichyl-phosphate N-acetylglucosaminephosphotransferase 1): implicated via orthology, IEA based on Alg7 (Dme), DPAGT1 (Hsa)
